# SOX4 (SRY-box transcription factor 4) (part 4 of 5)

Organism: Homo sapiens
Source: GTRD 20.06
Method: at least one ChIP-seq meta-cluster of the factor in the promoter, -1000 to +100 bp from the transcription start site

Bound genes, continued:
STON2, ZFYVE21, ARIH1, PKP1, SLC25A25, ENSG00000230641, GANC, MPZL2, ANAPC10, DNAJC7, UIMC1, IER2, BPNT1, LGALS8, C10orf88, Z94721.1, AC079610.1, ENSG00000259053, DDX41, VIPAS39, LINC03143, VTA1, MVB12B, SNHG7, GDF15,
PTPN23, RHOA, NALT1, DYRK2, ZNF318, AC015795.1, WDR82, MMAB, JOSD1, AC010333.3, ENSG00000234509, PIGC, MCMDC2, AC018521.3, EPHA5-AS1, ZNF260, TP53INP2, CAPRIN2, SMIM20, UBAC2, WDR4, ZGPAT, CCDC3, RMI1, CIMIP5,
TOM1, RGS5, SAR1A, CSNK2B, RNPC3-DT, CHN1, WDHD1, NIBAN3, WWTR1-AS1, BTBD6, ZBTB3, MIR3934, H2AC11, ST13, TPRN, NDP, ENSG00000227540, WNT10A, PIGB, CTXND2, TRIAP1, SLC25A16, NBEAL1, GRHPR, ENSG00000254287,
MPC1, KLHDC8B, JDP2, CCDC66, TOMM40, CRBN, SOBP, FST, CDK2AP2, LOC101927793, TSPAN1, DNAJC4, GCNT3, ENSG00000245958, AP001922.6, SPATC1L, MRTFA, SNORD26, SCRIB, EPB41L4B, TMEM45A, BAZ2B, ZNF790, RPL10, ITGB1-DT,
GAB1, ADAT2, ECE2, SPEG, AC011511.3, ATP2B1, USP37, POU6F2, ARHGAP17, CCL24, R3HCC1, GRID1-AS2, ZNF546, KRT10, CEPT1, ENSG00000196826, HSPA12A-AS1, AP001453.1, MXD3, ENSG00000279198, CDKL3, TSPAN2, OGA, POLDIP2, ANKMY1,
ENSG00000260101, SRRM3, HTR1D, TNPO2, MPC2, AL049874.3, SLC60A2, CCDC92B, PDP1, LOC101928107, ASB6, HOXB5, S100A1, PPP1R37, RPS2, LOC101929609, PPEF1, TMEM14C, ITGA9, UBE2T, TPR, CSTF2, SOS1, ASTE1, ADA2,
SLC30A6, CEP19, KMT2C, DNAJC14, LINC01465, ENSG00000271784, TIGD5, SYNE4, ASB18, LARP1, TDRKH, NDUFB9, PACRG, TEX22, GSK3B, TRA2A, PSMA7, RNU6-270P, USP40, TAF6, GMDS, ATG5, RRAGA, TMEM218, ENSG00000261029,
AMOTL1, ENSG00000259498, UBASH3B, LPAR1, NLRX1, ATP8A1, FAM120A, DHX30, FBXO9, RPS5, HNRNPA0, LINC02265, WNK2, SNORD43, HIF1AN, IFI27L1, TFAP4, IFI35, VPS37C, WDTC1, POLG, ZIK1, APH1A, TZMP1, HOXA10-HOXA9,
AC013565.3, H2AC17, CDK10, EDRF1, DENND1B, MLLT6, PPP1R16B, GOLGA3, KCNAB2, KIAA1191, UNC13B, HOXA3, ATRAID, LRRC51, NBPF11, TRMT9B, PHACTR4, ST7-OT4, ENSG00000255507, EXOSC6, JAK1, NHEJ1, MIR4258, ATAD3C, ALDH6A1,
ENSG00000279840, TRIM8, PARP8, DDX1, PLAC9P1, EML5, ENSG00000225720, AP005264.3, KLHL27, UBE2Q1, PPP1R15A, ENSG00000254131, KLHDC10, SCLT1, CDK13, NDUFAF5, DLG2, PPM1M, EXOSC2, HPSE, TSEN54, POR, ZC3H10, RASL11A, COX14,
KIFC3, MPIG6B, PTPN4, TOMM20L, PRKCD, IL17RD, ENSG00000256083, CCDC30, EHMT1, USP44, AL807740.1, TRIP12, Z99774.1, ZNF283, FAM178B, EHD1, ZCCHC24, TIMM8B, SNX27, SLC39A14, TNRC6A, SLC2A14, KLHL24, BUD23, PITPNM2,
LINC01910, C15orf62, HSBP1, LURAP1, CCN5, ZEB2, ANXA4, RN7SL307P, ANGPTL2, ENSG00000259910, NUP205, AP001046.1, ENSG00000258620, AC116348.3, PWWP3B, ZNF813, ENSG00000279584, POLK, JAM2, AC096920.1, LINC01849, ENSG00000231711, ENSG00000215105, ENSG00000272192, ZFP91,
WIZ, ENSG00000272994, KBTBD11-OT1, EEF1B2, INSIG2, CTNS, CYP51A1-AS1, TMEM129, MYO1D, C8G, IRGQ, COQ10B, RUVBL1, ALG13, C4orf36, LINC01893, NF1, ST3GAL5, ITGA1, SOWAHD, SNORD28, NOXA1, ENSG00000276771, ENSG00000260714, ENSG00000257643,
SOST, LOC124902847, LRRC23, MEX3D, ALDH3A2, AC087521.3, C2CD5, PNP, DDX51, TUT1, GXYLT2, AP001172.2, AC003102.1, ATXN7, SSR2, RAD51-AS1, G3BP2, COMMD5, RABGAP1L-DT, S100A10, ENSG00000267110, LOC124900414, LINC02845, MIR6860, FTSJ1,
FANCE, MRO, AL592166.1, RMP24, FSTL1, PXMP4, NSA2, FLAD1, METTL16, RCAN2, SMG1, PLEKHG3, NAV1, PHF12, VWCE, JARID2, HDAC3, SLC9A5, AC011753.2, YBX1, CNDP2, AL359532.1, ENSG00000257649, MIR5188, SAP30-DT,
AGT, ENSG00000249599, ENSG00000277922, PPP1R9B, HEXA-AS1, STX6, UBA1, SRPX2, FUNDC2, CKS1B, EIF2AK1, METTL8, ENSG00000236643, ENSG00000228935, ENSG00000272273, PIGX, ANKRD60, TTC23L, CASC2, TAB3, VMAC, SERPING1, CYB561D1, PHF19, ALPK2,
AL139424.1, BICRA, TTF1, CDKL4, LEF1, AC133552.5, DPH3, TRAV2, GUSBP11, MIR1322, IKBKB-DT, IFNLR1, MIS18A, USP16, ENSG00000261759, CHD1L, ATP8B2, ZNF282, MUC1, TDG, ENSG00000253320, DARS2, RNF187, DDX24, HEXD,
NEUROG2, C12orf43, TBC1D17, RAB29, NUDCD1, DDX55, ZNF786, CHEK1, SMYD5, ABITRAM, ODAD3, ZSWIM3, LYRM9, TRAM1, RNF24, ROCK1P1, GJB6, SP110, HOXA4, PHETA1, TMEM18, AC068051.1, THAP6, TENT5B, NMRK1,
COX17, PLEKHA8P1, LL0XNC01-250H12.3, PSMB5, ENSG00000227295, BTG2-DT, ZNF252P, EXTL3-AS1, HTR3A, RIOK1, PRKD2, CCDC6, UBE2E1, RLF, NUDC, ANKS1A, ENSG00000266441, AP000864.1, ZNF474-AS1, LOC100130801, SLC4A7, ENSG00000251537, DVL1, SLC4A1AP, COQ3,
SEPTIN4, RBM26-AS1, RGS9, EGILA, BOD1, LOC124900409, NCAM2, RAD9B, SLC16A1, ASB8, ENSG00000265799, GJC2, RBM48, THRAP3, TMX2, WDR43, CTNNBIP1, ENSG00000268750, WLS, CCNE2, KRT80, NSD3, MIR7155, IL40, MSL1,
COX19, AF111169.2, CMBL, SLC25A23, MINDY2, ZSCAN31, AC011840.4, ENSG00000254150, SLC8A1, BLCAP, EPB41L2, RAD23B, CAMK4, ALDH3B2, MRPL44, GFRA2, ITGB5, ZNF277, BDNF, Z82214.1, DERA, ENSG00000275646, NEB, NTAN1, ENSG00000203761,
NTN4, LINC01919, HOMEZ, LOC105370103, HTR7, RNF175, AL035420.3, SACK1A, USP14, HIP1, PIK3C2A, ENSG00000214900, ABHD14A, CRYBG1, EEIG2, SCN3B, ZNF646, SLFN12, GDPD1, LINC02268, MRPS12, LYSMD2, ENSG00000279183, AC090260.1, SEL1L2,
FAM88B, KCND2, SLC66A3, SLC16A3, RNF138, LOC124903031, TNIP2, MCRIP1, CAPN2, UFSP2, VPS26C, PRR14, RNF166, PFDN5, RPL26P8, ZNF146, UHMK1, LINC01089, PYCR1, NXN, C1R, PURB, ZNF473-AS1, ENSG00000270549, ENSG00000225511,
ZNF341-AS1, SLC3A2, NAGK, MIR3686, MBD6, SMARCA1, CHP1, MIR3189, TET1, EPHX1, SLC44A3-AS1, TNNC2, STK40, LARGE2, NEDD8-MDP1, ENSG00000246250, ENSG00000254692, AKAP17A, MAPK8, DDX21, AF129075.2, CIMIP6, RTTN, SUGCT, ZNF419,
CPQ, AL691403.2, CCDC51, HMGN1, BRIP1, DOLK, ATG3, WARS2-AS1, HCG27, DNAJC25, ENSG00000254732, APBB2, ADGRE5, AC090409.1, PRDM5, AL592295.4, ENSG00000272172, DICER1-AS1, DACT1, DENND4C, LNP1, KHSRP, ENSG00000175170, MT-TF, CYP2E1,
DDHD2, GOPC, LINC02613, RHOB, MRPS31P5, RPS7, EIF4ENIF1, CDH1, KIAA1217, RNF220, TUBA1C, S1PR2, UBE2V1P4, RAP2B, ZNF655, TMEM158, TRIM16L, TOMM22, SLC25A6, GNAI2, AC118754.2, ENSG00000231441, ENSG00000223768, AL035425.2, AC009961.1,
BX470209.2, ENSG00000283234, ENSG00000231424, CDK16, HS3ST1, EMX2OS, ENSG00000267598, ENSG00000279063, COL6A1, PDIA4, C1orf53, TRPC4AP, ACLY, H2BC21, RNVU1-14, KLHL20, NBPF12, STX5, ZNF782, ENSG00000279409, TBR1, ZMIZ1-AS1, NPRL2, MAMDC2-AS1, KCTD13,
ESPL1, SLC52A1, TMEM141, PTP4A1, ENSG00000261886, AC108136.1, PWWP2B, ENSG00000214578, ENSG00000245468, ITGB1BP1, SPC24, MIR124-1HG, ZNF598, BBS5, LRRC1, CAMTA2, MIF4GD, STK11IP, EML3, SIAH1, ACADSB, SOCS2, TANC1, ENSG00000186448, HMGCL,
MAX, NR2F1, ANGEL1, ZBTB44-DT, PFDN1, ZNF227, ENSG00000251461, ZBED2, EPS8L2, ATF7-NPFF, KLHL2, LOC101927769, SMPD4, PRAG1, SHOC1, C1orf198, ZNF354C, ENSG00000277427, C5orf24, BTN2A1, KCNIP1-OT1, LOC124909376, WDR83OS, TMEM220, ERBB3,
PTGES2, TBPL1, OAZ2, CNOT12, JMJD4, PRELID3BP5, PAX6, RPRD1A, FBXL15, TRIM47, DGLUCY, GATAD1, ST6GAL2, CLPSL2, CFAP70, RIGI, RILPL1, DRC2, PRR14L, STMN1, ENSG00000225879, GAP43, ANKUB1, ENSG00000255427, CLTA,
PPIE, SEC24C, COL6A2, PPP5D1P, IGF2BP1, GAS2L3, SEPTIN10, SAPCD2, TOB1-AS1, CFAP54, ENSG00000245904, ENSG00000267120, RNVU1-2A, ENSG00000273084, C17orf100, ANKRD6, ENSG00000264772, AL118558.3, TRPC1, COPS7A, PGS1, AC103740.2, AOPEP, ENSG00000278966, CCDC7,
GAA, MPRIP, RAN, UQCR10, BNIP2, AP3M2, TEX30, BX284668.6, SGSM1, SREK1IP1, HACL1, ENSG00000245694, SRSF11, L3MBTL2, CCDC157, BHLHE40, RNU4-41P, HINFP, CCDC14, TMEM8B, LOC124903629, IQCB1, UBE3C, P3H4, ZNF557,
AC245014.3, AL589990.1, DNAI3, CCDC34, USP1, PSMC3, LOC93429, MBNL2, MIR4482, HOXA1, LINC03011, ANXA5, RANBP3-DT, AC073050.1, C19orf53, SH3GLB2, ENSG00000269307, ENY2, ENSG00000230555, DNAAF1, NDUFA3, FAM120B, AP001496.2, FAM240C, TADA1,
SVEP1, RPRM, HNRNPAB, STOML1, PLCL1, PHF21A, ENSG00000272822, BACC1, FUBP1, NME1-NME2, ABHD10, RPAP2, MIR1538, METTL14-DT, C4orf46, OR6Q1, AC100793.2, NOP16, TUBB4B, ANKRD13C-DT, NEAT1, ENSG00000280233, SNAPIN, ENSG00000273106, ZNF205,
MAD2L2, ENSG00000258711, CDK5R2, ENSG00000267144, CCND2, CCT3, IL18R1, CCDC12, MED20, RXRB, LPP-AS2, IER5L, ATP5MF-PTCD1, PRDM2, GPKOW, LINC02130, PLAGL2, THY1, ZNF235, KDF1, TMEM82, MIR7973-1, MAP1A, DOC2A, IVD,
ENSG00000264545, SMARCAD1, UCA1, SDAD1, DVL3, LDLRAD3, PIANP, DYNLT2, TBC1D16, HLA-Z, C1orf210, ENSG00000255642, ENSG00000255864, NOM1, TMPRSS3, ENSG00000252296, MTND5P11, PWWP3A, MIR3926-2, COPS4, ENSG00000258924, ENSG00000266373, UFC1, ZMYM4, AC084125.1,
EFCAB6, UQCC1, ACTR10, ZNF775, EPAS1, TGIF2-RAB5IF, KIFAP3, RNA5SP45, RN7SKP11, FABP3, ETNK1-DT, MSH3, AL590867.1, PHAF1, CERCAM, PRKRIP1, CD37, COA1, ENSG00000239332, THG1L, TVP23B, NT5DC3, C1orf220, RN7SL30P, C1QBP,
LINC01549, ATOH8, SLCO4A1, ZSWIM4, CMTM3, ENSG00000227775, XRCC3, EMILIN2, FDX1, RASGRF1, WTAPP1, P2RY6, MORC3, ENSG00000238287, AP002008.1, VPS52, HR, RAB5IF, ENSG00000258457, BTBD3, WNT11, SSR4P1, PTPRE, ENSG00000213888, ALDH9A1,
RAPGEF3, GBA1, SNHG33, COX16, LACTB, SDF4, GOLIM4, ENSG00000244560, PTK2B, AGTR1, IPO9-AS1, RPL18, AC128709.1, ELMO2, PAQR4, LINC02028, AC139149.1, GLYR1, DDX52, ENSG00000260352, SS18, NUP133, TRIT1, SHPK, ENSG00000279781,
TSSC4, INHBA, PTGES3L-AARSD1, ENSG00000236153, SLFN13, VPS26A, NPHP3-AS1, PSMD8, FARSB, AREG, GPATCH8, ENSG00000260608, RRP9, ALDH1A2, TADA2A, SYDE2, PI4K2B, FGF8, LHB, OR1K1, ADCK2, AC064836.3, ERCC6L, MLF1-DT, ASPHD1,
HMMR, TGFBI, LINC00881, ENSG00000223669, BMERB1, ENSG00000270868, ENSG00000204055, HSD17B3, ENSG00000261202, TBX1, GSPT1, ENSG00000259700, ENSG00000234502, ASPM, ENSG00000257389, PHTF1, AC067945.2, SNHG4, WDR35-DT, PDGFB, PJA2, TMPO-AS1, BMPR2, LOC124901449, SFMBT1,
HDIP1, PNN, AC132872.1, ENSG00000223653, AC091544.2, RPL39L, RRP8, NOPCHAP1, METTL14, AC012531.1, TM2D2, TMEM150A, SIRAL1, RPL22, PLSCR4, FRG1BP, RPL23AP66, NDUFC1, SS18L2, SERTAD3, TINAGL1, EPOR, ATP10D, ZNF852, PAPOLA,
TMEM105, ENSG00000275372, AC087289.5, ZBTB7B, ZNF875, MRC2, RBM19, MRPL16, ENSG00000251298, PGD, ENSG00000171570, HEATR1, GRINA, VAMP1, ENSG00000197182, CARM1, MEI1, CNOT9, AC245041.2, POLR1F, HIPK2, DHRS3, ENSG00000225914, BRD8, CCDC86,
MAPRE3, AP002358.1, C1orf21-DT, TMEM200B, PREP, RPL37, TCOF1, BIRC2, SUN2, SUGP1, ALAS1, ENSG00000266824, CYP26B1, DPM2, TBCCD1, CD300LG, PI16, RPL5P7, TTC36-AS1, ENSG00000278934, TAF1B, FTSJ3, SHTN1, ENSG00000264914, HK1,
CDNF, MOCS2-DT, CD151, PDLIM4, RBBP4, AL357140.2, DGKA, TRAV13-2, PPCDC, ENSG00000269026, CCDC186, DCUN1D2, TMED3, CARHSP1, ENSG00000279450, GAREM2, ESRRG, RNU6ATAC, ZNF3, FNTA, ZNF160, RN7SL784P, RNF43, GOLPH3, MAGI3,
FSAF1, LOC100506235, NDUFAF1, AC211433.2, DNAJB5, INTS2, C3, CTDP1, CPSF1, ENSG00000230457, ZNF687-AS1, ZNF695, ZSCAN21, LOC124906339, TMEM131L, SPTBN2, MMRN1, TRAPPC6B, PIGO, HABP2, DCTN1, MPND, CASP7, ACAP3, TM9SF1,
LINC01159, ENSG00000233891, AC010980.1, UBE2Z, LINC01970, TBL1XR1, UQCRB, POLH, DNAJA1, GSTA4, VPS35L, ZNF652-AS1, LOXL1, SMIM2-AS1, ARHGEF17, TAF1A, TCEA1, COPS2, ENSG00000225046, ZDHHC5, AC092295.1, HDHD3, USF3, AKNAD1, ATP8B1-AS1,
TRIB2, TMPRSS4, TRIM11-AS1, TMEM230, ENSG00000283299, H4C12, LINC01607, PMVK, PNPO, PPP2R5B, ZNF687, HP1BP3, VWA5B2, TUFT1, AHSA2P, ATG101, TIMM10, NUDT10, ENSG00000182621, ASPHD2, COPS7B, NQO1, FOCAD, SPCS3-AS1, IGLV11-55,
CCDC106, RABGGTA, AC005486.1, ABHD14A-ACY1, DENND4A, NFE2L2, ADGRG7, ZNF892, ZNF395, ZMIZ2, AP001596.1, LINC01322, ENSG00000259380, AL359182.1, CRELD1, ZC3H4, NKPD1, MAP2K4, CTNNA3, LGALS3BP, PLEKHM3, ADGRG6, RHEBL1, CHMP4A, USP47,
FNDC11, MARCHF10-DT, BAZ1B, PNISR, AC010976.1, IDH3G, ENDOU, ANKRD17-DT, TMEM14B, SIRT6, LMNB2, TPD52L1, ENSG00000267022, RNU6-750P, AL713965.1, LSM11, ENSG00000281501, H1-3, FBXL7, THUMPD2, BICD1, ATP6V0D1, SLC37A2, LCK, PRRC1,
PSMC5, IGDCC3, CLEC16A, MPDU1-AS1, USP34-DT, TMEM198B, ENSG00000267552, PPM1N, AC092171.4, HSD17B10, ENSG00000234332, ENSG00000280060, SUSD2, FMC1, PRMT1, MYCBP, CMTM7, LINC01010, COG1, ZNF555, KIF3B, TP53BP2, AC073389.1, ENSG00000227702, SMARCE1,
LINC03100, AC022098.2, METTL2B, MIRLET7I, PANK4, AC026202.2, ENSG00000271443, VIM, GNE, GRTP1, LINC02372, ENSG00000278050, RN7SL525P, PSMA2P3, RDH5, TMEM219, PYURF, RAB33B, ENSG00000279286, ENSG00000272523, WDR33, DHX15, EMD, CFAP418, KCTD21,
ENTREP3, TMEM25, TOX-DT, ZNF273, OCRL, MRPL20-AS1, HECW2-AS1, ENSG00000232504, ENSG00000239969, SELENOH, CD59, FBXL20, FIS1, CGB7, RNU6ATAC32P, GPR146, SPART, AC012409.4, LINC03008, THBS3-AS1, ATG12, TRIP6, ENSG00000241993, LOC101927661, DOCK7-DT,
TXNDC17, LOC124905040, TSHZ3, ITGB3BP, XTBD1, AC242426.2, TDP1, TXLNG, ERCC8, ELOC, MRPL48, SYNCRIP, CNKSR3, KPLCE, AC069213.1, TIMM23B, PCSK4, DYRK3-AS1, NFYB, LINC01547, SNHG20, REX1BD, AKAP11, NOX5, AC009806.1,
ENSG00000177822, SEC11C, GORAB-AS1, TMPO, PSMD7-DT, DBI, AC093503.1, MIR199A2, HSPA1A, FAM86B3P, PRDX4, RPL24, TNRC6B, LOC389602, SQSTM1, TMED2, SIX4, EFNA3, DKK2, LATS2, CRAMP1, TMX2-CTNND1, DMTN, SRSF2, NUFIP1,
PDE4DIP, VPS35, FIGN, HNRNPC, ZNRD2, AL356488.2, CCT8, RPL26, ENSG00000267477, NGEF, RFXANK, CRADD, RNU4ATAC, ENSG00000267299, DUSP28, AC026191.1, RHOBTB1, CTNNA1-AS1, CCDC91, PBX2, CD276, GPX8, AC010761.2, AHI1, OLMALINC,
PRICKLE1, ENSG00000254552, ENSG00000283451, ENSG00000237126, IRAK1, CRTC2, ELP6, GNPAT, CNNM2, TOGARAM1, NUDT16-DT, IFITM3, PER2, NECTIN3, STXBP1, AP3B2, CYP4F3, ORMDL3, AC104662.2, PARP10, AC006116.9, URM1, ZNF491, MIR6079, RFC1,
CHAF1B, ENSG00000258777, TCTN3, BRF2, ENSG00000277599, HHEX, PKMYT1, ME2, FAM81A, AL049536.1, VWDE, EMC1, SYT9-AS1, PXYLP1, FOSL1, SOWAHC, CPSF4L, AC096649.1, RAET1L, LHFPL2, SLC35G2, TMEM145, NFIA, ENSG00000274836, AC005618.1,
NUDT9, SLC39A3, YPEL3-DT, RNU6-782P, DNAJC25-GNG10, EDEM3, CRIPT, SND1, AC010654.1, ENSG00000270344, TMEM40, RPS27A, ABCA10, RPS23, PNMA8B, PNO1, ENSG00000226840, SAFB, ENSG00000259687, SIRT2, ENSG00000237797, AC021549.1, VPS25, WDR77, LOC101929488,
DHODH, ZNF57, SF3A1, LCP2, ANKFY1, CHMP4C, ENSG00000257818, PFDN6, ORC3, GRIK4, PRKD3, ZBTB10, UBE2L3, AMZ2P1, PPM1K, ENSG00000198948, RAB43, GJB4, QRICH1, GSTP1, ERP44, SLC38A1, MED14, ENSG00000280050, OARD1,
CYRIA, ARPC4-TTLL3, SMG7-AS1, ZFY, ENSG00000279209, CLHC1, AC091588.2, MBNL3, RCOR2, STK4, JPT1, TAX1BP1-AS1, ATPAF2, TADA2B, SNORA16A, MDP1, ENSG00000280160, ENSG00000256966, NDRG3, ARID4B, AL645608.7, NR1H3, SWI5, CHST9, LAGE3,
ENSG00000275201, CDC37L1, FSD1, ENSG00000256100, MCAM, QTMAN-AS1, PIGU, LINC01962, AC004908.2, SON, GFM2, GAD1, LOC729732, ZNF521, FBXO10, TTLL11, ENSG00000260285, LINC02126, APBA3, MTG1, TUBA1A, ENSG00000259867, MLEC, LINC00513, ENSG00000243925,
TXNRD2, APOL3, AKAP1, ATP6V1D, BABAM2, MEAF6, DOHH, FUT3, CCDC102B, KSR1, NUCLEOLIN, ENSG00000266929, ALDH18A1, PMAIP1, GORASP1, PUSL1, RP2, CEP78, CAMLG, EPHA5, PCSK7, GNPTAB, ENSG00000283515, OGG1, KAZALD1,
AKTIP, ZBED1, NSD1, TMEM87B, WDR11, PBLD, FRS2, AL451042.1, ARHGAP6, ALKBH3, ZNF180, ZNF114, FBXO11, LURAP1L, TONSL, RAB10, EPB41L4A, RMRP, MAPKAPK5-AS1, AC104695.4, LPXN, GTSE1-DT, STARD10, SPCS3, ENSG00000267280,
ENSG00000272384, MFSD6, KEAP1, ENSG00000272888, PPP1R15B, URI1, EDEM2, MIR6165, PGP, SEC14L1, ENSG00000242154, R3HDM2, PRUNE1, STKLD1, LIAT1, PIM3, ENSG00000228917, FBXO5, ATP5MC2, SPRYD4, ENSG00000261884, TACC1, ENSG00000225506, MIR320A, DYNLL2-DT,
CANT1, ATXN10, METTL9, ATP2B2-IT1, PSMD6, AFF1, CDC45, CHMP5, RNF2, RNF216P1, ARIH2, OXA1L, ANKRD18B, THAP9-AS1, BZW2, ZNF542P, RHOQ-AS1, DCP2, WARS1P1, DCD, ATP6V0CP3, VASN, PTTG1IP, ENSG00000239944, ENSG00000259943,
KRTAP4-6, LTBP1, LEF1-AS1, NELL2, KCTD15, RIOX1, CEP57, CRYM, ENSG00000257488, ENSG00000156273, HYCC2, NKIRAS1, ZNF678, DSCAML1, ENSG00000239523, ENSG00000261147, ENSG00000236307, EYS, ZSCAN29, SPIDR, TRPV2, LRGUK, C22orf39, FAH, RIOK2,
ENSG00000273432, TTC28, IPO4, KIF3C, ASTN2, CNPY4, EIF2S2, ATL2, MRPL37, TP53, NDUFS8, DLGAP4-AS1, ZNF670-ZNF695, DSCC1, UQCRQ, GFOD3P, PNKD, AL132857.1, RAB3IL1, UXT, AC022613.2, RSRP1, PVALEF, ZNF527, DCTN5,
FIG4, ENSG00000280163, SUMO2, ACTN1, SLC25A19, ATP23, AC011445.2, ACTR3C, ANKHD1, CCBE1, MIR3936HG, NDUFB3, IDI1, SLIRP, ROBO1, MANBA, YRDC, ENSG00000269139, NQO1-AS1, DUSP23, NECAP2, KRT6A, ENSG00000249540, PXN-AS1, NFU1,
ISY1, PCDHGB4, ADARB1, SMUG1, GABARAP, ITCH, MYMX, GTPBP2, LINC01132, GPATCH11, NIBAN2, TMEM216, MIR193BHG, SAMM50, SPNS2, TMSB15B, CPNE2, KRTCAP2, IDS, RRS1-DT, ENSG00000280734, JAG1, RNMT, AL034428.1, ENSG00000254678,
PDCD11, STRBP, ARL6IP1, FIBP, ENSG00000228624, AFG2B, ENSG00000188365, ZNF25, AKT2, DPF3, ANKRD10, R3HDM2-DT, PALD1, TSEN15, MPP1, ENSG00000144455, ALDOA, TXNL4B, ZNF414, CBLL1-AS1, MZF1, AC073046.1, ATG9A, SGPP2, SLC35F5,
COMMD3-BMI1, ASH1L, MSX2, ACTR2, LINC02777, SURF4, EPHA1-AS1, PYCR2, HSPBAP1, ENPP3, AL161640.1, ZNF609, RNF11, PANK3, PCNA, AL445645.1, ENSG00000004866, CT75, VEPH1, GJC1, CLDN23, C5orf15, ENSG00000267334, AC084871.1, MARS1,
VMA12, C2orf68, ENSG00000267174, ENSG00000248275, CLSTN1, NDOR1, PIP5K1A, ENSG00000255326, USP48, TRIM23, HNRNPA2B1, ENSG00000230415, ENSG00000230385, MYOM1, G2E3, TCIRG1, SLC7A7, RPL9P3, ENSG00000258999, MGRN1, PSTK, ATP6V1G3, ENSG00000170919, CEMIP, H6PD,
CCT7, SPTLC2, TPM3, FBXL18, PDE4C, AKAP1-DT, MED4, GOT1-DT, ENSG00000273734, FAM161A, TSPAN11, EIF2B2, LINC01315, AC064805.1, LRRC57, ENSG00000243024, RAD51, PLXNB1, ENSG00000254779, KCTD17, CYP27B1, MSANTD2, IFI16, FZR1, CEACAM7,
ELP5, GRHL2-DT, AC022706.1, LAMB3, LARP4, ATAT1, SLC33A2, CDIPT, RN7SKP276, LINC02815, AVIL, GART, PBK, CAMK2D, RNU1-8P, ENSG00000225446, CITED2, FADS3, NRDC, NPTN, VSIG10L, HS2ST1, PTK2, AP003419.2, PCGF3,
ZHX1, SIAH2, GNRHR2, AFMID, MLXIP, RETREG2, NEGR1, CDC42SE1, ZNF827, ASAP3, GLTC1, MINDY1, ENSG00000232874, FADD, IP6K2, ST7-AS1, RNF10, ENC1, LINC02774, DNAJC8, SNRPD1, RANBP9, AC011815.1, RPS6KA2, AC108067.1,
WDR3, AC011005.4, ENSG00000064489, CDH3-AS1, MRPS2, ENSG00000178636, SPIN2B, MBD3, CNIH1, ARPC3, AVL9, Z82244.2, COX6B2, ENSG00000271180, AL162258.2, RNF19B, CAMK2G, GIN1, CDC42, RNU6-566P, DZANK1, SOX6, AEBP2, AL512625.2, CBX8,
RNH1, GFPT1, FIRRM, TMTC3, RNU6-1309P, ROBO3, ARHGAP10, HAX1, HMGN2, RBM8A, SPATA4, ZBED5-AS1, DCLRE1B, SLC49A4, AC111182.1, IWS1, DTX2, GON7, LMO7-AS1, LINC00706, RBBP9, FAM124A, LINC00707, CCDC43, AD000671.3,
AC020978.4, PLAAT4, YIPF1, AL121906.1, SIRT1, HBS1L, RASSF4, EDF1, HERC6, SPAG5, ENSG00000213016, ENSG00000265888, NOL4L, RNU4-47P, CTSC, RCAN3, FTH1, MED12L, RPL13A, PLEKHG4, FASTK, CACFD1, SCAF11, LINC01128, AC026803.2,
ALOX15B, TM9SF4, ZNF398, ENSG00000279650, ENSG00000279609, ENSG00000251604, ENSG00000280265, AL160291.1, ENSG00000240063, ANKDD1A, ENSG00000249898, DHCR7, PCBD2, MIR744, ENSG00000248161, USP4, SH3GL3, SETMAR, RPL7L1P8, MRM1, TSG101, NRAD1, SNORD27, EGR2, FANCI,
AC092720.1, EBI3, ATAD3A, ZNF562, AL627171.1, TNFRSF21, IL17D, ZBTB9, PKP2, EFR3B, PAFAH1B2, HLF, ZNF792, IL31RA, PCYT1A, UBE2D3, RBP1, ENSG00000230807, SGPP1, MIF, DUSP19, TBX5, AC006504.7, ECPAS, UBE4B,
ENSG00000237517, MYH9-DT, MICU1, LIG4, ENSG00000223880, S100B, PRKG1-AS1, ADSS2, DNAJB1, RNU1-38P, COL4A1, UBXN1, RNY4P29, EIF4H, NEDD9, AMIGO3, RHOQ, PTP4A2, GRM8, HLTF-AS1, PPRC1, AC010198.1, ENSG00000227313, ULK4, TXNIP,
ENSG00000271200, REPIN1, ENSG00000282836, AL357078.1, MYH10, ENSG00000260081, UGT1A6, MIR155HG, NOL12, NDUFS1, LIX1L-AS1, VDR, ZNF791, BDH1, PML, VGLL3, SNX1, MIB2, RNF139-DT, LOC101926907, ENSG00000267750, MKKS, TTC7A, NR2F2-AS1, WWTR1,
CWC25, CRISPLD2, RNA5SP152, ZNF613, OSBPL8, MATR3, KIF26B, AC022509.3, GRPEL1, DHX29, GABARAPL1, ENSG00000277142, MIR4521, ENSG00000232480, ORC2, DYRK4, CDK7, TLN2, AL117332.1, SLC2A11, AL731577.2, SFXN1, ENTHD1, CDH13-AS2, AGRN,
TYW2, SNUPN, ENSG00000272104, CHD2, TIGD6, RPL19, ZNF793-AS1, RANBP2, ALPL, VSIR, AC099509.2, FAAP20, ENSG00000239828, EIF4G3, SLC25A44, PREPL, DDX6, RALBP1, ZSCAN12, LRP8, THAP9, PHLDA1-AS1, IQCH-AS1, H3P3, GFI1B,
KLK6, GRB2, PRPF19, ATXN2, AP001972.4, GAPDH, AADAT, C1orf56, AC019211.1, AP000936.1, VANGL2, LMBRD2, PIGA, MBLAC1, PRMT9, FGF19, AL138762.1, CALHM3, SNRNP200, ZNF79, ARRB2, ASAH2B, PDIA3, NECTIN1, COX7A2L,
TMEM139, SLC25A27, MPHOSPH10, ENSG00000215483, BSN-DT, ENSG00000238344, CA8, MCF2L, CDK9, PRKAR2B, SEZ6L2, CDK8, SCNN1D, RFX7, ENSG00000272081, AC053503.5, GRB7, ARHGAP25, SLC2A10, DNAJB12, SGO2, DNAJB2, ANKMY2, ZNF808, NDUFA2,
GHDC, GUSB, PTPRG, ADSL, ADAMTS5, NUP54, ETFA, C3orf62, OPTN, HEXIM1, MT-TW, NRAL, UHRF2, PAM, ENTPD6, COA5, LOC115308161, LRRC8B, XRCC5, LZTFL1, CHKB-DT, RNU11, AC067750.1, GTF3C5, PBX1,
LINC02159, MIR7-3HG, NAP1L4, ENSG00000283179, SCYL2, SCN3A, JOSD2, FBXW11, ANKRD11, CHTF18, ENSG00000272721, H3-3A, E2F5, RASA2, ENSG00000279699, GPBP1, MPV17L2, SUPT20H, ENSG00000280194, WDR27, AL357033.3, NFIL3, PTRH2, RPL23, KCNJ5-AS1,
CPEB2, FGFR2, ENSG00000231770, WDFY3-AS2, ENSG00000230695, SLC39A9, RPRD2, CD300LD-AS1, EPS8, AL590787.1, DCTN6, SCRN1, PKIB, ARSA, STX17, STIM2, NDUFAF7, PFKFB3-AS1, RPL9, RAD21-AS1, SMYD2, ING2, LINC00607, AC084018.1, SYT17,
PACS2, LOC105376805, ANKRD35, C12orf75, ADCK5, AFF4, DCP1A, PAFAH1B3, LOC124905013, KCTD10, RAB28, ENSG00000263020, LOC102723834, DDX3P2, MMACHC, ENSG00000224727, NKILA, CNTN1, ENSG00000269473, ALG12, MTUS2, ZAR1, SH3BGRL2, METTL18, TMEM87A,
FHIP1A, SRRD, SMIM12, DNAJC28, ATRN, DBNDD1, AGAP1-IT1, PSPH, PPP1R12A, SYTL4, BCL2, RFC3, ENSG00000223725, AURKB, MTCL1, OFD1, NIPAL3, AC005540.1, HACD3, CTTNBP2NL, NUP93, DNAJC30, MDFIC, LOC105377329, FOXL2NB,
SLC25A22, EDC3, RTN2, ENSG00000237879, AZIN2, TBC1D31, MCC, ENSG00000262481, EPHA1, ADRA1B, RAB35, CD274, Z98752.4, C1orf21, DIDO1, MAP4K1, ZNF460, HSPB1, NUCKS1, ZNF230, TSLP, HDDC3, AF129408.1, SYS1, SLC10A3,
PIK3CA, AL590714.1, BOLA3, UBE2G1, UBA6, LOC100289479, ZNF383, BKGD, KLK14, WDR48, LETMD1, HSPB9, WDR1, ORC5, AC068985.1, DLL1, RHBDF2, NDUFB5, PAK4, TJP1, LINC02872, BNIP1, SUDS3, AC026471.1, SPTBN4,
ENSG00000277524, PPIG, ROR1, MYO3B-AS1, PGLYRP2, ZNF658, FETUB, KCNN1, RHOT2, AC010487.1, C12orf60, IKZF3, GNG2, ZFR, MPDZ, ERLIN1, GUSBP2, LGR4, ENSG00000233225, FNTB, ENSG00000239556, BANP, NFAT5, LINC03015, ENSG00000271853,
METTL3, INSM1, AC100835.1, COX7B, SESN2, PNPLA3, QDPR, CUL2, UNC50, SEL1L, NUAK1, ATG16L1, RPS16P7, FADS2, PTCD2, ENSG00000254363, ATP6V0C, DNAJC2, WDR47, THAP2, CORO1C, ENSG00000176510, DYNLT3, ZC3HC1, BID,
SYTL1, ZNF785, MCMBP, AC022098.4, KDM3A, CTSO, CPB2-AS1, ORAI1, POM121C, ENSG00000203546, ZNF2, AP000347.2, SPON2, AC007950.2, MCOLN1, KCNH8, ZFC3H1, RTKN2, LY6G5C, TSTD2, AL031668.1, TNNT2, MYCBPAP, LOC105373496, SLC38A9,
ENSG00000234692, PKD1, RGS20, LAMA1, WDFY2, METTL25, HEATR5A-DT, KAT2A, HSPA4, RN7SKP192, LINC00964, AL160271.2, NR1H2, ABHD14B, TMEM229B, HSP90AB1, HOXA6, ENSG00000280649, RN7SL774P, ZNF384, ENSG00000274827, FKBPL, ENSG00000233858, ENSG00000280406, LINC01285,
RPL35A, JAK2, INSM2, TRIM3, FBXL19-AS1, PALM, RNF4, ENSG00000260572, L2HGDH, CPSF7, TMEM263, PALM2AKAP2, CENPN, TGFB2, ENSG00000228201, NECTIN2, THOC5, FAM13C, AC125494.1, SPAG16, AC003101.2, ATP1A1-AS1, PCF11, TMEM114, GOLGA2,
UBA5, BLM, RNF6, TSPAN14, CDKN2AIP, ZMPSTE24, ENSG00000259032, ENSG00000217801, PANK2, CDC14B, GDF9, ENSG00000271991, AC008443.4, C5AR1, VPS13A-AS1, KCNAB1, CLEC4OP, PRIM2, NT5C, ANAPC2, MMP14, ENSG00000262691, LOC613206, RMND1, MLLT1,
RNF214, DNAJC18, HIC1, C12orf76, USP22, CFAP20DC, RGL1, AHCY, LINC01623, ZNF780B, TRAPPC5, MYBPC1, DZIP3, EEF1A1P23, MIR3188, SLC25A36, CAB39L, NID2, ABHD8, ENSG00000271938, CLK1, RPL7L1, SEMA3C, ODAD4, CEP63,
LINC02901, SLC12A9, CIZ1, AC074011.1, SPINT1-AS1, IGF2R, IQANK1, ENSG00000223485, IRF2-DT, SELENOOLP, CHM, RPLP0, SEC23IP, DENND6A, PDCD10, ZNF195, ENDOD1, EFR3A, OR52V1P, CRYZL1, ARHGEF3, ZNF514, FAM234A, CDK11B, NME2,
ENSG00000255234, TLE1, ENSG00000276087, SKA3, ACAD11, NPTX2, CES1, OSER1, GAS2, AL591503.1, NBAS, ENSG00000267526, CREB1, ENSG00000227486, NUB1, SPACA9, LINC03065, ANKHD1-EIF4EBP3, ENSG00000224260, PXDC1, PNPT1, SERGEF, INTS14, ENSG00000111671, BBS2,
DHPS, IMPDH1, DET1, LOC105376588, AP001476.1, NACA4P, BDKRB2, GPR161, TTBK2, RPL36A, PSME4, FGD4, AL732314.6, HNRNPH3, ITGB8, MCU, ENSG00000276784, TXNDC16, TMEM17, OGDHL, LYAR, SCLY, OXCT1, ENSG00000266256, ZNF622,
XPC, RHBG, ENSG00000272657, TAF13, SZRD1, PLOD1, HEBP1, RNU6-1299P, NSUN6, ANAPC15, SNORD59A, MIR34C, FCHSD1, ORMDL1, ZNF85, C11orf58, UTS2B, ENSG00000201628, ARRDC3, MED31, AC021016.3, KDM4B, COMMD1, GPSM2, KDM4A,
RNU7-127P, RAB4B, CNTNAP2, CLNS1A, ENSG00000204860, UBE2V1, AL138966.2, ENSG00000249673, PTPN11, C6orf52, ZBTB8B, WWC3, RBM11P1, LINC02831, AL008635.1, PSMD11, LINC02018, AP005482.2, LCA5, VTRNA1-2, GLG1, LINC01609, ENSG00000224092, ENSG00000280186, RAET1E-AS1,
ENSG00000267648, RNASEH1-DT, C11orf40, WSB1, RTRAF, STAB2, METTL17, RANBP3, DECR1, WIPI1, SLC22A23, FOXD3-AS1, PLP2, ENSG00000272556, PSMG3, ENSG00000255050, RNA5SP323, PARPBP, SAMTOR, PPME1, MRPL47, NDUFV1, CFAP20DC-AS1, XAB2, ENSG00000227543,
MYL6B, LINC02798, DAG1, KRTAP2-4, AC097372.1, CCNB1IP1, MIR4696, CTNNBL1, AC120024.1, ST3GAL1, SCAP, PDE8A, MIR3166, PTGFRN, ENSG00000267767, OPHN1, ENSG00000257464, TMEM250, NR1D1, DNAJB11, RASL12, BEGAIN, NKX6-1, HMGXB3, TIMM44,
FHL2, TMEM106C, RSBN1, TBC1D2, AGR2, FRG1-DT, PSMD5, IRF3, NIF3L1, PHF6, CD63-AS1, CATSPERQ, TMEM38A, ERCC3, SNRNP27, SDHAF4, PPP2R5C, RPL15, VRTN, ZNF142, LINC00323, C1GALT1, CTNNB1, CLDN14-AS1, PDCL3,
SCARNA17, AC004817.3, PCDH7, DLX1, MIDEAS, PDPN, C5orf34, AC005912.2, OSBPL9, HDLBP, RPL31P32, CBX1, RPS19BP1, ZNF222, SCRT1, TRIM35, ENSG00000283201, MISFA, LATS1, LINC00173, SEMA5B, LRRC37A5P, WDR93, GRHL3, AC079313.2,
RNA5SP38, ENSG00000274760, ALKBH1, MRPS5, ENSG00000280607, TRPS1, CFB, ENSG00000279901, MRPL38, TARS2, MIDN, LINC01353, SLC25A46, ZNHIT1, EYA3, ENSG00000249494, PRDX3, AC105219.2, ZNF367, TRAPPC9, ZNF311, SLC7A5P1, IFTAP, PRR13, MTDH,
IFT56, FANCM, CCNDBP1, REST, VILL, EPG5, SAR1B, EIF2B5, TRCR1, AC005972.1, EIF2AK2, EEIG1, MINDY2-DT, GALNT7-DT, DEDD, RN7SKP92, RWDD2B, ENSG00000228144, TRAPPC3, SCAND3-AS1, NME6, MTHFD1, AL162713.1, SDHAF2, DHX32,
EIF2A, SSPN, CCDC121, NBR1, RRP1, STT3A, IGLV3-19, DGKH, LZTS1, MCF2, ENSG00000234142, CASP4LP, NKIRAS2, DIP2B, MIR5008, MAST4, BTBD18, AC027682.6, SENP8, CRYAB, DPYD, EIF2D, AC073283.2, FMNL2, TUBGCP4,
DCAF17, MOSPD3, PUM3, HSPA9, HEY2, MAPK10, SNRPD2, MIR760, RIC8B, MED17, NR2E3, ENSG00000234695, OTUD4, MARK3, RGS10, R3HDML-AS1, ABTB2, BAG5, CALML5, TRIM9, AL162171.1, AC006357.1, NSUN2, ARPC5L, ENSG00000280042
